Periostosis
Homo sapiens, Human Phenotype Ontology gene annotations

Abnormal deposition of periosteal bone.

Identifier: HP:0030314
Parent terms: is a Abnormal periosteum morphology

Genes with this phenotype in their diseases (2):
- HPGD (15-hydroxyprostaglandin dehydrogenase): Pachydermoperiostosis (ORPHA:2796, frequent)
- SLCO2A1 (solute carrier organic anion transporter family member 2A1): Pachydermoperiostosis (ORPHA:2796, frequent); hypertrophic osteoarthropathy, primary, autosomal recessive, 2 (OMIM:614441)
